Organism: Homo sapiens
Source: Harmonizome dataset WikiPathways Pathways 2014
Set type: pathway

Genes (28):
- FN1 (fibronectin 1)
- NRAS (NRAS proto-oncogene, GTPase)
- MAPK9 (mitogen-activated protein kinase 9)
- PTK2 (protein tyrosine kinase 2)
- MAP2K2 (mitogen-activated protein kinase kinase 2)
- PXN (paxillin)
- MAPK10 (mitogen-activated protein kinase 10)
- RAF1 (Raf-1 proto-oncogene, serine/threonine kinase)
- TLN1 (talin 1)
- ITGA1 (integrin subunit alpha 1)
- AKT3 (AKT serine/threonine kinase 3)
- COL1A1 (collagen type I alpha 1 chain)
- MAPK11 (mitogen-activated protein kinase 11)
- PIK3CD (phosphatidylinositol-4,5-bisphosphate 3-kinase catalytic subunit delta)
- GRB2 (growth factor receptor bound protein 2)
- MAPK12 (mitogen-activated protein kinase 12)
- MAPK13 (mitogen-activated protein kinase 13)
- HRAS (HRas proto-oncogene, GTPase)
- MAPK1 (mitogen-activated protein kinase 1)
- KRAS (KRas proto-oncogene, GTPase)
- EGFR (epidermal growth factor receptor)
- MAP2K1 (mitogen-activated protein kinase kinase 1)
- MAPK8 (mitogen-activated protein kinase 8)
- AREG (amphiregulin)
- MAPK14 (mitogen-activated protein kinase 14)
- SRC (SRC proto-oncogene, non-receptor tyrosine kinase)
- SOS1 (SOS Ras/Rac guanine nucleotide exchange factor 1)
- ITGB1 (integrin subunit beta 1)

Gene set: Nanoparticle-mediated activation of receptor signaling(Homo sapiens)
Link: http://www.wikipathways.org/instance/WP2643_r74251
